Organism: Homo sapiens
Source: Comparative Toxicogenomics Database

Marker or mechanism genes (4):
- EPHA2 (EPH receptor A2): PMID 22845314
- RAF1 (Raf-1 proto-oncogene, serine/threonine kinase): PMID 17603483
- PTPN11 (protein tyrosine phosphatase non-receptor type 11): PMID 17603483
- PTEN (phosphatase and tensin homolog): PMID 11685670

Disease: LEOPARD Syndrome
Identifier: MESH:D044542
